Compound: flurandrenolide
Species: Homo sapiens
Database: DSigDB
Evidence: PubChem bioassay activity

Targets (7):
- NR3C1 (nuclear receptor subfamily 3 group C member 1): Ratio Potency (uM) 0.00308994 uM; Potency 0.0039 uM; Ratio Potency (uM) 0.010609 uM
- ABCC1 (ATP binding cassette subfamily C member 1 (ABCC1 blood group))
- CFTR (CF transmembrane conductance regulator)
- GRK2 (G protein-coupled receptor kinase 2)
- STAT1 (signal transducer and activator of transcription 1)
- AR (androgen receptor): Potency 0.0043 uM; Potency 0.0127 uM
- S1PR4 (sphingosine-1-phosphate receptor 4)
